GO term: maltose catabolic process
Species: Candidozyma auris
Database: Gene Ontology annotations
Description: The chemical reactions and pathways resulting in the breakdown of the disaccharide maltose (4-O-alpha-D-glucopyranosyl-D-glucopyranose).
Identifier: GO:0000025
Synonyms: malt sugar catabolic process; malt sugar catabolism; maltose breakdown; maltose degradation
Parent terms: is a maltose metabolic process; is a disaccharide catabolic process
Aspect: biological process
Evidence codes: IEA electronic annotation

Genes annotated directly (1):
- B9J08_004015: acts upstream of or within, IEA
